LBX2 (ladybird homeobox 2)
Homo sapiens, ChEA3 tissue library, muscle

Content: genes co-expressed with the factor in samples of this tissue

Co-expressed genes (300):
INHCAP, RP11-834C11.7, KCTD14, LMO7DN, TPTE2P5, MBLAC1, RP11-301M17.1, RP11-1305N21.3, RP11-104G3.2, RP11-1415C14.4, RP11-27I1.4, AGAP14P, GLUD1P2, FAM86EP, H1-12P, TTC36, AC018755.18, FADD, AC108938.5, DNASE1L2, RP11-145E5.5, PRRT3, RP11-763B22.3, GS1-259H13.13, RP11-453E17.3,
ATE1OSP, H3P4, IFITM4P, CDIPTOSP, IFT70B, NKX6-2, C14orf93, MICE, MIPEPP3, RP11-81A22.5, RP11-55J15.2, ZBTB45P1, SMURF2P1, UBE2Q2P16, E2F4, STRIP1, RP11-475I24.9, SULT1A3, RP11-77K12.5, AC007389.1, DUXAP8, UBXN8, RP11-248C1.3, TMED6, SERHL2,
DEFB109D, CSPG4P5, RPL13, AC018804.6, RHOF, AC005779.2, AC090958.5, RP4-614O4.11, HNRNPCP2, RPSAP41, ALX3, YTHDF3, RP11-697N18.3, RNF2P1, PFN1P3, RAET1G, FAM86FP, RP11-369J21.13, NOL12, OR7E101P, NME2P1, PPP1R2P1, RPS21P4, MC1R, RP11-119D9.4,
AL365273.1, CPLX3, PPP1R2P6, FAM25BP, CYP4F2, RP11-403I13.4, IGHE, RP11-343C2.7, GLUD1P6, RP11-322N21.2, LMAN1L, GIMD1, GS1-600G8.4, AC025263.3, CTD-2313N18.7, OVCA2, REG3A, CEACAM20, ENPP7P3, LA16C-306E5.2, RNASE2, RP11-1223D19.1, UOX, CTD-2547E10.6, RP11-343C2.9,
TMEM247, RP11-586K12.13, RP11-182J1.14, OR6E1P, RP5-937E21.8, RP11-529I21.2, CTD-2285G11.1, SYNJ2BP-COX16, WHR1B, RP11-10K17.3, DEFB109B, RP11-23J9.7, CLEC20A, SIGLEC22P, DEFB131A, ESRRAP2, RP11-1223D19.2, FAM25A, RP3-465N24.5, RP11-848G14.2, CALHM6, PFN1P4, IMPA1P1, RBAK-RBAKDN, SCAMP1,
AC004381.8, RAB40AL, C3orf85, TP53TG3D, RP11-727A23.1, RP11-382B18.5, RP11-433C9.3, RP11-73B2.6, RP11-508N22.9, SAA2-SAA4, RP11-505K9.4, ABCB1, PSPC1P1, CYP4A26P, UBE2Q2P6, TRIM26BP, MRPL35P3, AC144568.4, RP11-15B24.3, ANTXRLP1, PDZK1P1, TRGV3, XX-FW81066F1.2, RP11-536P16.4, C11orf97,
RP13-644M16.4, ANTXRL, OR5H5P, TDH, RIOX1, GRAMD4P2, RP11-402G3.5, ANKRD62P1, RNF186, RP11-83J16.3, ULK4P2, RP11-495P10.10, TCL1B, RP11-141C7.5, MS4A15, RAB28P5, RNASE7, ENPP7P4, OOSP1, AC010547.9, XXBAC-BPG32J3.20, RP11-844P9.2, HSD3B1, PPP1R2P2, SFTA2,
KRTAP5-2, GJB4, NUPR2, ACMSD, VPS11, OR7E13P, RP11-106M3.2, RNASE3, RP11-322E11.6, CTD-2666L21.1, CSPG4P3Y, PRSS2, CSPG4P4Y, SPTLC1P1, RP11-262H14.11, AC003958.1, KRT41P, ATXN3L, AC093724.2, GPAA1P2, CTC-479C5.6, HCG22, RP11-69H7.2, SLC25A1P5, RP11-723O4.3,
RP11-131M6.1, RP11-495P10.9, PARP4P3, CCDC196, RNY4P13, PRIM2, PGBD4P3, AC092835.2, CELF6, PDE4DIPP4, CFAP99, FAM187B2P, RP11-403P17.5, RP11-211N8.3, TEX21P, CD99P1, RP11-403I13.9, RP11-401E5.2, HSFY2, GOLGA8M, HLA-J, GLYCTK, FAM86HP, CHST4, AGAP10P,
RP11-96L14.7, RP11-1221G12.2, SNX18P2, GLUD2, RP5-875O13.7, RP11-23J9.6, CYP4F25P, RP11-335G20.7, RP11-50E11.2, RP11-294C11.9, RP11-204M4.2, OR4N2, MUC22, NBPF5P, RP11-192N10.2, OR2A1, HLA-DRB6, KDM4D, AC213203.1, PKD1L3, RP11-404P21.9, DEFB109A, ALPP, MT1X, FAM74A3,
OR4A40P, AGAP13P, AC009120.3, MGAM2, PGA5, RP11-402G3.3, NR2E3, TRGV4, SMIM2, C3orf86P, RP11-84A14.6, TUBA3D, C20orf204, RAB44, AGAP7P, RP11-536C10.20, REP15, BEND3P1, FAM91A1, ACSM4, RP11-119F19.4, SRD5A2, SIGLEC6, TEN1, PGA4,
SPDYE18, ZBTB32, SRP54-AS1, NUP210P3, RP11-903H12.5, RP11-303G3.6, RP11-440I14.4, RP11-885B4.2, SNX18P26, TMEM61, GJA9, AC243587.1, HMGN2P5, TPTE2P3, RP11-741G21.1, PRSS51, TGFBR3L, RP11-213G2.1, CSNK2A3, AC000095.12, GPR79P, RP11-474N8.9, RP11-551L14.8, RP11-346J10.2, FCGR1A
